extrinsic component of omegasome membrane (GO:0097629)
Homo sapiens, miEAA, GO Annotations indirect mature

microRNAs (94):
hsa-miR-498-5p, hsa-miR-6838-5p, hsa-miR-320d, hsa-miR-302e, hsa-miR-125b-5p, hsa-miR-6736-5p, hsa-miR-6836-3p, hsa-miR-15b-5p, hsa-miR-103a-3p, hsa-miR-3163, hsa-miR-6756-5p, hsa-miR-302a-3p, hsa-miR-181c-5p, hsa-miR-1262, hsa-miR-181d-5p, hsa-miR-6829-3p, hsa-miR-2278, hsa-miR-6501-3p, hsa-miR-5589-5p, hsa-miR-671-3p, hsa-miR-548ah-5p, hsa-miR-520b-3p, hsa-miR-17-5p, hsa-miR-1304-3p, hsa-miR-520e-3p,
hsa-miR-16-5p, hsa-miR-6778-3p, hsa-miR-20b-5p, hsa-miR-152-3p, hsa-miR-195-5p, hsa-miR-335-5p, hsa-miR-302d-3p, hsa-miR-373-3p, hsa-miR-6769b-5p, hsa-miR-3609, hsa-miR-363-5p, hsa-miR-4483, hsa-miR-106b-5p, hsa-miR-497-5p, hsa-miR-595, hsa-miR-520f-3p, hsa-miR-6791-3p, hsa-miR-4772-3p, hsa-miR-548p, hsa-miR-372-3p, hsa-miR-93-5p, hsa-miR-320b, hsa-miR-520d-3p, hsa-miR-526b-3p, hsa-miR-6818-3p,
hsa-miR-320e, hsa-miR-6741-3p, hsa-miR-424-5p, hsa-miR-142-5p, hsa-miR-636, hsa-miR-519d-3p, hsa-miR-15a-5p, hsa-miR-1293, hsa-miR-107, hsa-miR-520a-3p, hsa-miR-423-5p, hsa-miR-6769a-5p, hsa-miR-6082, hsa-miR-6741-5p, hsa-miR-5001-3p, hsa-miR-1307-3p, hsa-miR-19a-3p, hsa-miR-6766-5p, hsa-miR-320a-3p, hsa-miR-302c-3p, hsa-miR-186-5p, hsa-miR-6890-3p, hsa-miR-4783-3p, hsa-miR-4701-3p, hsa-miR-5590-3p,
hsa-miR-6776-5p, hsa-miR-4429, hsa-miR-651-5p, hsa-miR-545-3p, hsa-miR-302b-3p, hsa-miR-320c, hsa-miR-181b-5p, hsa-miR-181a-5p, hsa-miR-4468, hsa-miR-106a-5p, hsa-miR-4638-5p, hsa-miR-20a-5p, hsa-miR-19b-3p, hsa-miR-586, hsa-miR-6895-3p, hsa-miR-593-3p, hsa-miR-4796-3p, hsa-miR-6745, hsa-miR-520c-3p
